hereditary sensory and autonomic neuropathy type 6
Xenopus laevis, Alliance of Genome Resources disease annotations

A hereditary sensory and autonomic neuropathy characterized by neonatal hypotonia, respiratory and feeding difficulties, impaired psychomotor development, and autonomic abnormalities that has material basis in homozygous or compound heterozygous in the DST gene on chromosome 6p12.

Identifier: DOID:0070151
Synonyms: hereditary sensory and autonomic neuropathy, type VI; HSAN6; HSAN VI
Parent terms: is a hereditary sensory and autonomic neuropathy; is a autosomal recessive disease
Evidence codes: IEA electronic annotation

Associated genes (2):
- dst.L (dystonin L homeolog): implicated via orthology, IEA based on DST (Hsa)
- dst.S (dystonin S homeolog): implicated via orthology, IEA based on DST (Hsa)
